# cardiolipin metabolic process (GO:0032048)

Organism: Mus musculus
Source: miEAA, GO Annotations indirect mature

microRNAs (11):
mmu-miR-669f-3p, mmu-miR-149-5p, mmu-miR-362-5p, mmu-miR-22-3p, mmu-miR-324-3p, mmu-miR-30e-5p, mmu-miR-132-3p, mmu-miR-7b-5p, mmu-miR-136-5p, mmu-miR-181a-5p, mmu-miR-223-3p
